Organism: Homo sapiens
Source: Harmonizome dataset GO Biological Process Annotations 2025
Set type: biological process
Association: gene-biological process associations from curated gene annotations
Measurement: association by literature curation

Genes (9):
UBASH3B, CEBPB, CAMK4, FOXP1, BGLAP, QKI, MTOR, IRF7, PRXL2A

Set: regulation of myeloid leukocyte differentiation
Any process that modulates the frequency, rate, or extent of myeloid leukocyte differentiation. (Gene Ontology, GO_0002761)
Link: http://amigo.geneontology.org/amigo/term/GO:0002761
